JPT1 (Homo sapiens): relations recorded in MSigDB transcription factor motif sets

JPT1 has its expression controlled by ATF4; ELF2; LEF1; MAX; MYC; MYOD1; REPIN1; SOX9; SP1; TCF3; TFAP4; YY1; ZEB1.